PC-MYB1 binding targets (part 1 of 2)
Arabidopsis thaliana, Plant Cistrome DAP-seq (O'Malley et al. 2016)

Family: MYB
Product: Homeodomain-like protein
GEO sample: GSM1925442
Assay: DAP-seq on native, methylated leaf genomic DNA
Peaks: 10254
Target rule: peak summit from 1,000 bp upstream to 200 bp downstream of the gene start

Genes with a peak near their start (3919):
NET1A, AT3G45638, CYCB2;1, AT5G42510, AT4G11390, AT4G32350, LSH8, CYP81K2, AT5G05310, OTP43, AT3G25880, AT4G14300, AT3G16300, AT5G64130, AT5G62800, ARD4, AT1G72850, IQD20, AT1G52415, AGL82, AT3G29260, LACS9, EMB2369, CYCB1;4, BRL3,
MYB84, AT3G19002, AT5G45560, AT1G78520, AT3G61117, TRB1, AT2G42970, AT4G36120, PUX4, BEH2, AT3G50280, AT1G02290, AT4G39970, PAP3, AT5G19110, AT3G22410, AT3G63400, ORC2, AT1G79100, VIM2, AT2G45610, ACX2, IQD13, NDF5, AT3G15630,
TTL2, CLE17, AT2G23060, AT5G51380, AT2G28220, MRH1, AT4G37110, GA2, ALN, AT3G08980, AT2G37610, AT4G08875, AT4G18975, AT5G67488, PUB25, AT2G46780, PFK1, AT2G30350, ECHIA, TIM9, AT3G22150, RPN8A, AT4G29250, AT1G62420, HTA7,
AT2G18620, AT4G01650, AT3G43431, AT1G05136, AT5G64710, AT2G39530, CESA2, AT3G55670, RUG2, AT1G10090, AT3G51280, NPSN13, AT1G34570, AGP17, AT2G45530, AT4G13230, PIRL2, AT1G17360, AT2G28870, MTPA1, AT1G21065, OEP80, AT5G66650, AT2G01100, ENOC,
AT3G57100, F3H, AT1G62780, AT5G16800, AT2G20330, AT5G38920, AT3G07620, AT2G14760, AT3G13275, RBL7, AT5G06750, HB-7, AT2G39750, NRT1.9, BETA-VPE, MIR395b, PME61, SWEET8, AT5G60930, KCS13, REV3, AT1G72855, ASG8, AT4G29033, ARAC5,
PHT1;8, RPL9, AT4G22120, AT5G44760, AT5G07980, WAT1, ATPI4K ALPHA, AT3G46020, GR, ABI4, NAC048, BAT1, PCB2, AT5G36980, AT3G04220, RD26, AT2G18480, AT4G03340, AT1G26350, WRKY72, AT4G03260, CAT8, DGL, AGL98, COAD,
AT2G21670, PHYLLO, AT3G47543, POP1, AT3G21620, CNX3, AT1G29800, AT5G64380, AT1G48430, GAPCP-1, AT3G26750, AT5G46874, AT5G55180, PAKRP1, AT2G34590, HA9, AGO4, AT2G21300, ELF6, VEL1, CRK32, AT5G44345, AT5G11970, AT1G08220, ACT8,
MUR3, AT5G07620, AT5G22050, AT5G02440, AT5G02021, EDA40, AT2G14378, AT1G12450, AT5G24650, AT1G11200, APM1, GATA16, MAKR3, AT3G05610, GPAT1, AT5G13350, AT2G31035, AT1G33820, AT1G18550, AT1G72410, GSTL3, AT1G44740, ABH1, AT5G10390, AT2G16190,
AT2G40390, MYB3R-4, ERL2, AT5G49750, AT1G72510, APK, AT2G37070, AT3G53930, AT3G07670, GLP7, AT1G33100, AT5G40060, AT1G69800, ALATS, AT2G20070, GG1, POLA2, BIK1, AT3G15830, AT1G67635, AT5G26260, AT2G01023, AT4G31110, AT5G18140, MAPKKK5,
DML1, AT1G25370, TUB4, AT3G07010, AT1G20065, AT4G09587, AT2G18010, PDCB5, ROC3, AT1G18810, AT5G05300, AT3G12900, AT4G31570, MIR840, AT5G05090, ATG6, MRN1, CYP81D4, RPS4, LBD2, AT1G64260, AT1G09794, AT5G11730, SPP, AT4G15820,
BEH4, CGA1, AT3G61113, AT1G06990, AT3G56470, EXT6, AT4G39672, AT1G16080, AT1G68400, CSLC6, AT1G49730, AT1G67360, AT1G08440, EIF3B-2, SUT2, PHOS32, AT2G13422, AT2G21980, AT1G32410, AT4G36140, AT2G47120, SYP111, MAT3, DFL1, AT3G53770,
AT4G14815, PFK7, SDP6, GSL12, AT3G15860, NPX1, MIR859, AT5G38170, AT5G46090, AT4G23620, ATSPO11-1, AT3G27210, FAP2, AT5G45060, LAC11, ARP2, AT1G52870, AT2G32905, EDA32, AT1G25240, AT5G24820, LOS2, TRZ1, AT3G03140, AT5G59650,
AT2G43440, GAF1, AT2G14500, AT1G70770, AT1G16100, MAKR4, MEE49, MPK3, ALMT6, AT5G41450, AT3G03130, AT4G01570, AT5G25510, AT2G14290, AT1G26400, MLP43, AT4G25845, AT3G14190, AT3G24840, ERF12, AT5G04700, AT5G03837, AAE2, CHX16, AT5G45470,
AT2G02060, AT5G64100, AT1G32920, AT1G63720, LETM2, PKS2, AT5G37250, AT3G50337, bZIP6, AT4G16610, ATSMC2, PAL2, AT5G07572, AT4G35720, SPS1F, AtCDC48C, SPL12, TAP46, AT1G78860, SIP1A, AT4G37022, AT5G26050, AT5G02950, SIP1, TUA2,
AT1G28060, MYC3, AT2G01021, AT3G61829, TIC, AT2G21680, RAS1, AT5G46680, AT3G24250, CYCB1;3, AT5G12040, AT5G46380, RD28, NPU, CDC2, GPAT8, AT4G10370, AT5G16730, PDH-E1 ALPHA, EXPB2, AT5G53260, ASN3, AT3G23650, AT3G49950, AT5G60310,
AT1G54420, GA20OX3, AT3G22040, IRE, CYP705A20, AT4G36790, UBC25, AT5G37450, GLTP1, AT1G50660, AGP7, AT2G37600, AT1G07280, AT1G58320, AT5G66520, AT3G10200, AT1G20540, AT1G17670, AT3G46480, AT4G23540, AT3G51230, AT2G46930, PPK1, TET17, AT2G05752,
AT3G03510, ASL5, AT5G53710, ATBFRUCT1, FUT8, AT4G32760, ALA3, PLA2-GAMMA, LSH9, NIA2, PRHA, AT5G38620, AT4G23000, BT5, NDL1, AT1G11210, AT1G50930, MYB95, AT4G28740, SFP1, TRM5, AT4G10490, AT2G40650, emb1579, AT1G11970,
AT4G34400, SDG35, NAGS1, RLK, AT3G45620, AT1G70130, SAP7, AT3G45310, AT1G75800, AT1G67390, AT3G48515, AT1G21920, XK-1, HSFA9, MCCA, GONST4, PnsL3, TTL4, TRM10, CDC20.2, AT1G36970, AT3G51330, ABCG30, AT3G05165, AT5G14850,
AT5G63990, AT4G21450, AT5G58450, AT5G26600, SCL13, AT1G05575, AT1G71370, AT1G27120, AT3G43960, AT1G05670, AT1G10585, AT5G10890, AT4G15140, AT4G34480, RLP23, ABCF5, AT5G63168, AT1G73620, YUC10, AT1G16025, AT5G44590, DHDPS1, AT2G29170, AT3G46870, AT4G10070,
HIPP21, AT4G21745, BAK1, AT1G12660, AT4G40070, PHYD, AT1G22160, AT3G44240, AT1G07550, AT2G40620, EXPA24, AT3G15550, AT4G29110, AT2G46150, AT2G46192, AT5G66820, AT5G41401, AT3G26050, AT1G20180, CYP722A1, AT1G54410, AT3G01740, PPC2, RABG3d, AT1G19170,
AT5G39430, SNRK2.5, AT5G57700, NF-YC7, AT3G05400, ATCRT1, AT1G64150, SERAT1;1, AT5G48510, AT1G15970, SCAR4, NUDX26, AT5G51340, AT5G39200, AT1G73660, AT3G10970, AT5G05830, AT2G47360, AT3G53440, AT5G45350, AT5G52901, NPC4, AT4G22485, AT1G69790, CIPK9,
AT2G16881, AT4G28460, CYP96A15, AT1G68350, AT5G44575, AT3G15604, AT1G20320, AT2G47740, AT1G28090, ATK5, AT5G02530, OGG1, HA11, AT4G36660, AT1G54575, AT5G13720, AT1G51830, PP2-B5, EMB3011, AT2G23090, AT2G20590, AT4G39170, AT1G03710, AT1G17147, ISU2,
AT3G57460, FRO4, AT4G14810, AT1G08210, AT5G02090, AT4G00124, PPa5, AT3G02640, AT1G30130, PDE338, AT1G68568, AT2G35208, HHP4, AT5G17140, AT3G43520, AT5G44375, mSFC1, SUT4, AT3G17155, NAC066, AT5G10410, AT5G04690, UGT71B6, AT3G58320, AT1G11360,
AT3G14330, AT3G60490, AT3G06240, AT2G02030, UMAMIT45, UMAMIT36, HSP17.6A, AT1G62370, AT5G14860, ACT7, AT3G52155, FTSH8, AT3G28670, AT1G21070, AT5G44400, AT1G01150, AT3G07320, CYP76G1, AVA-P4, CRF1, AT3G01630, ATXRCC1, ASD2, AT1G77280, TET4,
AT3G16280, AT3G62640, AT1G32730, PHL1, ELI3-1, MKK9, AT2G34186, UGP2, AT4G11405, AT1G76220, EMB2279, NCED3, ERF13, AT1G63100, AT5G48310, AT1G02890, EXPA12, AT5G56075, AT4G40065, NSP5, AT4G34760, AHG11, DIS2, AT3G12870, AT3G53320,
AT5G05750, AUR2, DREB1A, AT1G19500, AT3G19540, AT2G12461, HBT, RLP21, FUT9, AT4G08170, AT2G16595, AT4G16510, NRPA2, AT1G67300, AT2G31940, ANL2, AT2G33400, AT4G26190, GT18, AT1G27550, AT3G29431, AT4G26005, AT1G51130, AT1G33900, TTL,
VAMP726, CPI1, AT5G44265, AT1G58170, PAB1, AT4G14695, iqd15, WRKY33, AT5G06540, AT1G66090, HPR, AT5G15880, PDE329, AT5G13810, AT1G66910, AT5G25520, RTFL22, WIT2, AT5G45410, AT1G02030, AT3G55550, AT5G21940, AT3G56360, AT3G27150, AT3G22970,
PUM4, PIRL3, ARF6, AT1G03290, AGL53, PMSR3, NEDD1, AT3G11930, AT5G04267, UGT71B8, AT3G01435, AT2G17030, DUF2, UBC19, DAF1, AT5G36160, AT3G60590, AT2G23530, RABA1f, AT5G54010, AT1G68950, PETE1, VPS26A, ACA6, AT3G30300,
AT3G05110, DPL1, AT2G44210, AT3G58800, AT3G14750, AT3G62180, CML42, AT4G14970, AT2G28625, AT5G48605, AT3G03680, AT5G42560, AT1G65160, AT5G40320, CSY3, AT5G06930, AT4G30350, AT5G38840, MIR865, AT1G79620, AT1G80940, AT4G24050, AT4G13710, AT2G42190, AT3G29033,
BGLU16, AT1G65570, AT5G47310, AT3G60270, AT5G45700, MIR393b, ILR3, AT2G44300, ARC6, HAI1, AT3G62070, AT3G01690, AT3G02120, TCP14, AT5G46460, PAL1, AT1G03070, ORP1D, RNEE/G, ROC1, AT2G23755, GPK1, PEI1, AT2G45695, CDC27a,
AT5G42320, AT4G34310, AT2G36600, AT4G03120, PR5K, SPX2, AT2G41710, APTX, AT5G47490, MIR404, MGT10, MAN1, RPP4, AT1G14590, AT2G33390, AT3G59740, AT3G11490, DIN10, sks9, CAB2, AT3G52110, AT3G10080, AT4G01960, AT5G02680, AT2G27389,
AT5G26890, NUC-L1, AT5G67220, KINESIN-12B, AT1G04890, AT3G18180, HCF164, AT3G18773, AT3G60750, AT5G46873, GR-RBP3, AT1G32860, AT3G02930, ZFHD1, AT2G26380, UBC20, MAPKKK15, MAF1, AT5G16567, PSD3, XTH32, PIP1B, AT5G47710, OZF2, AT4G01895,
BRL1, AT2G23690, WRKY23, AT3G10974, PUB22, FRD3, AT2G37585, AT2G16750, AT3G24850, HVA22E, AT1G62070, AT4G27720, AT3G45680, AT5G23830, CSLB06, CLO4, ARF1A1C, CYCA1;2, AT4G39790, BZO1, AT5G19270, AT5G48560, MLO6, GLX2-1, AT1G19320,
AT3G55640, AT3G17270, MAP65-4, ABCB9, CYP78A9, AT4G17245, AT2G45590, ALDH2C4, AT5G27440, AT5G06480, IQD26, AT4G03115, AT1G23052, AT1G76185, RPS1, AT3G13228, AT2G29180, IPP1, AOP1, AT1G70209, AT5G65470, AT2G40020, AT4G29440, LPPepsilon1, AT3G62990,
AT1G30550, AT3G49550, AT3G31068, AT5G02460, AT1G11880, AT1G28140, PLAT3, scpl3, MYB113, AT4G31830, GLU1, CYP709B2, AT5G22600, AT3G02840, AT3G55140, AT1G35435, AT1G78850, AT5G54420, PROT2, AT3G10190, AT1G04230, NRT1.7, CPK15, UCH3, NAC057,
AT1G52730, AT4G14600, AT1G53640, BLH8, AT5G40470, AT4G28230, AT3G01980, AT5G05800, ATCSLB05, AT2G21690, BMY3, TPD1, AT3G61160, MIR866, AT3G50764, AT1G77885, AT1G04330, BRCC36B, AT3G06000, AT5G65120, AT3G25600, AT1G70720, TT1, AT4G20200, DUR3,
RCI3, FLS2, AT1G54930, TCP11, AT1G70950, NAC044, PFA-DSP5, AT3G19680, AT1G63510, EIR1, AT3G58910, AT3G57890, AT3G24760, KRP2, RVE8, ABCB6, AtIPCS1, AT2G05160, EXPA2, XTH20, TUA4, AT4G01245, HHP1, NRP1, NAT8,
MYB85, AT5G04710, AT4G00200, AT1G29200, NG1, CYCD1;1, CM3, ANX1, AT2G44860, AT3G22870, CDKD1;1, AT3G61571, scpl21, ATHB-15, SOS5, AT2G41178, PP2CA, AT4G31360, RL5, OPT3, AT5G01110, SNOR105, BEN1, AT1G15630, DPMS3,
bZIP42, BGLU10, ERD2, ACX4, AT3G48030, AT2G30020, AT5G15870, AT3G08790, AT1G20530, AT2G36560, CHIL, AT1G69980, AT5G65380, UGT84A2, AT3G29195, TTG2, CLE16, AT2G38070, AT1G15330, PMP22, AT3G53950, AT1G22040, WRKY19, AT1G54790, AT2G44670,
ABCG1, AT2G24580, MIOX2, AT1G69350, AT1G33840, TUB8, PHT4;6, LCD, AT4G28570, GLR2.4, AT3G04040, CSY5, AT1G66250, AT5G17350, AT4G01280, AT2G35345, AT5G09800, GPDHp, IDH2, AT3G04545, KRP6, CHX23, AT4G04730, AT1G22460, GSL1,
LCBK2, UMAMIT41, AT3G49990, AT3G57710, AT3G57160, NAKR2, AT5G67000, AT2G19320, PIN1, AT3G18190, AT4G17240, AT2G43386, AT3G51270, AT1G73230, PDF2, MIM, THA2, AT3G46860, AT4G08210, AT3G11402, RKD1, AT1G44780, AT5G26060, AT5G40460, POR C,
LCR68, AT4G02325, OASC, PSAT1, RIN13, RDR2, AT1G50720, AT3G21340, PAG1, AT3G05190, AT1G26290, AT5G20120, CRK13, AT3G58080, TT7, AT1G11060, PDF1A, AT5G25422, AT3G19100, CESA10, RHA3B, AT4G15830, PERK5, AGP15, AT1G35510,
CDEF1, IAA9, TES, ULP1B, AHG1, BTI2, AT5G66550, ABCG27, AT3G53611, AT4G18422, EMB2217, AT5G50410, AT5G64541, ZIP12, AT5G06020, AT3G27968, AT3G23370, KCO3, FIP1, CLE40, AT1G66220, AT5G51570, LIL3:1, AT1G15320, SDG37,
AT2G33300, AT2G21237, AT1G02810, XPB1, AT5G04210, AT1G19110, AT5G38160, LHCB5, AT4G02320, AT1G71360, EMB1241, AT4G35750, AT2G02023, XT2, AT2G42110, RTFL8, La1, RPL34, AT5G47440, AT1G61590, RALFL14, TAF13, PORA, BEE3, AT3G02190,
NUDT16, AT3G10116, AT3G48940, PIP5K3, AT3G55390, AT1G72230, AT2G01640, ELC, AT1G26190, AT4G13790, RPS15AD, AT5G01350, AT3G60690, AT1G51300, AT2G47830, ICR1, AGO10, UMAMIT4, AT5G62570, AT2G47280, AT1G61180, AT3G28580, PYM, GI, MIR166f,
MSL9, AT5G37950, AT3G25970, MIR169m, PRL1, AGL17, AT2G40530, GCP4, AT1G48840, AT5G48320, AT1G78620, AT2G18610, AT1G20720, AT1G76460, AT5G19030, MAPKKK17, LECRKA4.1, CYP71A14, SCN1, EDL2, AT4G16330, EXO70H1, AT1G30800, ProT3, AT2G31920,
AT-HF, AT2G44310, AT3G13672, GSK1, DUF7, ABCG21, AT1G63300, ENODL15, OFP17, SCPL9, AT3G14880, AT2G37820, RUP2, ET2, AT5G38300, LCR20, GSTF3, AT1G33330, G6PD5, PDE320, AT3G05640, UVR3, ATMDAR2, AT4G19250, AT5G59130,
AT2G42180, AT4G14330, AT1G60070, AT4G32620, AT2G43340, AT5G62300, AT4G14240, PERK4, AT5G02670, AT1G35340, AT2G15240, AT5G03130, AT4G32924, GAPC1, MYB114, AT5G45475, AT4G01230, AT3G02200, FBS1, GDAP1, AAE11, TRM12, LACS1, AT1G71980, AT1G72530,
MYB107, AT5G25920, AT3G54060, LQY1, AT2G43870, AT5G25820, AT4G11440, AT3G22540, AT2G43110, AT1G34350, PDLP4, AT2G40120, AT1G24610, AT5G08430, DAZ3, AT3G62560, SMAP2, AT5G27560, AT2G41480, RLP37, ACR7, SRD2, LEJ2, AT3G51290, MBP1,
AT2G24696, PFA-DSP1, AT4G11216, AT4G37380, CIPK22, AT4G24610, AT1G60095, AT5G06755, AT4G24070, ENODL3, AT3G55840, EMB2758, KU80, AT5G64850, PDV1, AT2G09990, AT3G30460, AAP7, AT1G32190, AT3G06962, HMG1, AT5G22780, AT3G19020, AT1G04900, AT4G19650,
AT1G60410, TSA1, AT3G56460, AT3G02010, AT3G59695, AGAL1, AT2G31930, TPPG, AT2G17525, AT4G38820, AT5G46600, ILR1, HTB11, AT1G65080, AT1G15150, NRPD2B, VGDH1, AT2G04063, AT5G13100, AT1G23790, AT2G22530, AT5G37940, NHX1, PG2, AT3G52860,
TET12, CHX15, AT2G21290, AT5G53310, AT1G01225, AT4G16490, MIF3, MAPKKK20, AT5G11830, AT1G14810, AT2G01680, AT2G21520, AT3G49630, AAE3, AT1G76980, AT1G13830, LNO1, CYP86A7, AT3G53380, AT1G65541, AT1G78480, AT1G67340, MC9, EBS3, AT4G27240,
ABA2, PRR5, CWINV5, AT1G72250, AT5G10290, AT4G20040, AT5G67460, AT4G33100, TRM25, PDE337, FCLY, AT1G76640, SEH1H, AT1G30280, Phox4, AT4G06744, EMB2261, AT3G01750, AT2G22420, AT1G15385, AT1G11925, GSTL2, AT3G09980, AT3G26445, AT2G40660,
HAC5, AT3G05560, AT5G14440, GILT, AT5G16960, RS2Z33, PLP4, AR192, AAE12, RAB28, AT5G40490, AT5G44574, SNAP30, AT2G25312, AHL20, SCRL11, AT4G01340, AT4G37880, WRKY36, SWN, AT5G08320, TCX2, AT5G17795, AT1G29060, TBL45,
MED31, AT1G09880, AT1G54020, AT1G58602, MIR833a, CYP705A24, ADS1, NET1D, LHCB4.1, PIP1C, AT5G08720, AT1G02490, PP2A-2, AT5G02220, AT1G69190, ADT2, AT1G21320, AT3G02645, AT5G65300, AT4G22790, LSU4, AT4G26790, WTF9, AT5G57890, AT5G25240,
RGLG4, AT4G18570, Y14, AT5G65600, AT2G46940, PUM3, NF-YA3, AT2G19420, AT3G61827, AT1G11020, AT2G17990, AT2G36145, LPPbeta, MLP-300B, AT5G53100, SEC14, BOP2, AT3G47550, MCA2, AT4G11970, AT5G57123, PRS3, UBC2, MTHFR1, MIR157b,
ZIP2, ECT3, SLY2, PUM14, TRM11, AT2G40765, AT3G10090, BGAL3, AT4G10480, AT1G70050, AT4G07965, AT5G41860, AT3G53730, AT5G38197, GAMMA-ADAPTIN 1, MIR156d, AT1G33930, AT5G04000, EDA35, AT1G52820, AT2G44760, AT1G65710, ECT4, AT3G60850, AT3G45955,
MBF1C, AT2G36780, AT2G25790, RAN-1, ORP4B, GLIP2, SUS2, HOG1, HA1, AT4G29035, PAO3, TIC110, AT1G72852, AT5G11470, AT2G25530, ASP5, AT3G02630, AAK6, AT3G49200, AT1G72810, AT2G32630, RAD51C, AT5G56670, TXR1, AT5G01390,
EMB2786, AT3G03773, ENODL4, AT3G21140, AT3G07700, EX1, AT4G11910, AT3G17080, AT3G46585, AT5G52710, AT5G19315, CNGC9, AT3G27330, MEA, AT1G78400, AT3G61118, BRU6, AT3G53630, AT4G18950, GUT15, AT1G62333, BOA, AT2G47970, UBC5, PUB29,
AT3G48480, AT2G24360, AT2G41040, AT4G11270, AT5G50310, AT2G04050, AT5G15620, AT4G02410, GolS3, AT5G27715, AT4G28370, HSL2, AT3G23245, AT1G29210, AT1G31335, AT3G15548, AT3G06780, AT4G23500, UBP15, AT5G05985, AT1G13850, AT5G24050, QS, HL, DAU1,
AT5G25590, AT5G52180, AT4G35725, NHX4, AT2G39580, AT5G18500, FIE, WNK10, AT1G12665, AT2G26050, AT3G28620, AT1G18871, AT3G12880, OFP8, WOX10, SMP2, VTE5, APX1, Iqd4, AT1G49870, AT3G28560, AT5G43660, HOL2, AGL54, MAG2,
AT3G04180, AT1G33910, CYP72C1, MYBR1, AT5G22820, AT1G07476, AT4G24275, AT5G66340, ROC5, AT3G20460, ALPHA-SNAP2, MIR399d, APD1, MED6, RPK1, CYB-1, NAC012, PHT3;3, AT3G46668, BGLU36, AT5G41850, AT1G49450, CCD7, AT1G53060, AT4G15840,
XTH28, AT1G07473, ASA2, SCRL18, CRK42, AT2G27900, AT1G27590, CXE13, PIPK10, AT2G17650, AT1G44542, RHD3, ARF9, AT4G26120, AT5G03660, AT5G51840, SHN2, AT3G03828, AT4G37895, AT4G12150, AT5G53270, AT3G57470, AT1G59960, CRK3, AT4G39235,
LBD23, MYB47, AT4G15980, KDTA, APG10, AT3G61610, AT3G08520, AT1G47800, AT1G31920, ERD6, AT4G37210, AT1G53980, CPK20, AT1G78260, AT1G26490, NP3, CDKD1;3, AT1G20170, NIMIN1, AT5G45690, NET3A, ABCE3, iqd8, AT1G48970, NAC077,
AO1, MYB87, CYP716A2, AT2G33550, AT5G60350, GPAT4, AT1G26160, AT1G16170, AT4G22960, AT1G53610, QUL1, WOX13, AT3G55890, AT3G51890, WRKY15, CCT1, UBQ10, AT5G45840, AT1G52750, AT4G10507, HSP60, AT5G39330, AT3G56310, DML2, AT1G52860,
CYP71A15, AT2G30050, CPT, AT3G23600, GATL10, WIP5, HVA22B, CINV1, NF-YB7, MRLK, PMDH2, AT3G57720, AT3G57030, AT4G19440, AT3G26020, SK 11, PnsB2, SUN2, TWD1, AT1G01830, SMC3, LCR39, AT5G16450, AT1G12080, AT5G54000,
AT5G43210, ABR1, RLP12, AT5G48500, RAN2, AT5G10946, AT1G14170, AT5G65480, ADG1, PMI15, SNRK2.3, AT1G51670, AT3G01015, PAB2, SK12, MYB73, PUX5, AGL43, AT4G39675, AT4G19980, AT3G44960, AT3G56260, CRK37, AT1G19980, SBE2.2,
AT2G22600, TET9, AT5G19120, GulLO4, ARF4, SWI3C, AT2G38090, RBL1, AT1G15490, AT1G32420, AT5G03990, AT5G49138, AT1G63080, AT3G06520, AT5G40645, ENODL12, AT1G69340, FMO GS-OX3, AT4G23103, IVD, ARF11, AT2G02960, ATHM2, AT1G01710, AT5G44050,
AT1G70420, AT3G51265, UBC10, AT1G43005, AT5G60940, PIP1;4, AT5G67050, WRKY17, AT4G28025, AGL26, ENODL13, AT5G55330, AT3G19300, AT3G16370, AT2G32910, AT1G14040, GolS4, AT1G30090, AT5G03560, POK, AT1G75640, AT2G15440, AT4G26660, PAS1, HSA32,
VPS2.2, PLA-I{gamma}1, AT1G77610, STI, AT3G27100, XTH19, AT1G09040, PLDGAMMA1, TO1, LPPepsilon2, AT3G03290, AT5G51030, SDE3, AT3G57850, AT5G66950, AT5G40720, AT3G26470, AT4G22580, AT3G62120, AT3G28280, GAUT11, AT1G77992, AT2G01630, EB1C, AT3G24490,
AT2G47350, AT3G10460, AT1G77420, AT5G24990, AT5G42170, AT2G39870, LOL2, AT5G24980, AT5G02570, AT3G42725, AT5G59700, OCT5, AT4G14500, LACS8, SAUR9, AT5G22430, AT1G30020, PYL10, AT2G24240, CAM5, TRX5, AT1G05370, AT2G39518, ABCG6, AT5G27290,
AT4G22860, UGT84A3, TRM27, AT5G11620, CPK16, AT3G48210, AT4G34730, AT3G11450, AT1G06890, ACX3, AT4G28290, AT1G78470, AT4G22592, TT12, NACA3, AT4G13960, AT5G44090, AT2G41225, OS9, AT1G45332, AT2G02690, RRP45a, AT5G24810, AT5G10310, CYCB2;2,
AT5G47160, PAL4, AT2G28605, AT2G47150, XERO1, AT5G14990, AT2G03850, AT5G57535, CRK26, MES5, AT3G26742, FBS3, AT2G47660, AT3G26950, AT5G24610, PXY, AT1G04030, AT1G74250, ICK5, AT5G42330, AT3G44400, AT5G43930, AT4G13180, AT1G06148, BGLU45,
AT3G12345, AT4G27660, AT3G46410, AT5G11325, FIB, AT3G23450, AT1G76370, AT4G13170, DDF1, AT1G62030, CLV1, AT3G05340, AT1G14225, PTAC12, AT5G46500, AT1G62310, PIRL4, AT1G73400, PGSIP1, HEMG2, TRM18, AT5G43200, CRR4, XIA, AT4G01575,
ARFB1C, DIR5, BSH, AT5G15610, AT1G68140, IAA11, AT2G01580, EMB2219, AT3G11395, AT3G27340, PPH, UF3GT, TIM13, AT4G23910, AT5G11650, AT5G23910, DL1D, AT1G56690, ITPK4, XT1, AT1G30250, RBP1, AT4G28840, ARAB-1, LCV3,
AT5G64600, AT2G27460, AT5G10400, GXM3, AT4G09784, SULA, ERD3, ST4B, AT1G53935, ING1, AT4G30130, AT1G66450, AT5G19290, GDU1, IQD31, AT3G03930, BEH3, BSK5, AT3G03920, FUT6, CYP79B2, NIMIN-2, AT2G40010, HON4, NAC086,
AT1G21510, SKU5, AT2G43375, RAC3, AGO3, RPE, AT3G05625, AT2G23650, AT2G28620, AT4G03610, AT4G01610, AT4G28564, SULTR3;1, GLE1, PRS, AT1G70000, PDH-E1 BETA, CSLD5, UBP17, AT3G61870, ABCG28, AT1G59970, AT3G07730, AT3G29185, AT1G19310,
AT3G59765, SRP3, AT4G23840, bHLH38, MTPB1, GolS10, AT5G48990, AT5G38790, AT1G55615, WRKY68, AT1G19240, WRKY75, AT5G59600, AT1G52200, ATM2, NOA1, AT4G38690, AT4G10010, AT3G44955, AT5G65260, CYP81D3, CYC1BAT, emb1473, AT4G10000, TOPII,
AT4G38930, ATDUF1, AT5G54067, IMK2, AFH14, AT4G22900, AT5G14550, AT3G52920, SNRK2.10, AT4G35510, AT2G47790, IAA19, AT2G39865, AT1G61400, ESE2, CPK5, PDIL2-3, BPM3, AT2G45434, PR4, AGF2, KCS18, AT1G62530, AT2G40130, AT5G47090
